ZNF426 (zinc finger protein 426)
Homo sapiens, ChEA3 tissue library, lymphatic

Content: genes co-expressed with the factor in samples of this tissue

Co-expressed genes (300):
FAM227A, ZNF667, RSPH3, RP11-617J18.1, RP11-74M13.4, TBC1D32, ZNF766, ZNF382, NUP155, DPYSL5, CCNB3P1, LINC03042, SACK1F, KCNH6, CTD-2206N4.4, ZNF90P3, RLIM, MYT1L, GVQW1, CEP126, ZNF431, FEM1A, TAS2R4, RIMS2, ANKRD36B,
ERCC6, KLF2P4, NANOGP1, CTD-3105H18.14, PSMA6P1, RP1-296G17.3, MAEL, FAXC, RO60, DOCK7, RP11-203I2.2, AC010287.1, GTF2IP11, DPPA4, ASB11, SLC15A1, PBOV1, AC145141.1, TTL, AC004980.9, RP11-762H8.2, RPGRIP1L, GUSBP3, MYO15A, RPL7P11,
SMIM18, CIMIP5, SEZ6, HSPB9, POLR3DP1, AMER2, SLC47A2, AC021106.1, LPO, PALS2, CDH7, LRRC10, METTL2B, TSNAX-DISC1, PMCHL2, BNIPL, FZD3, CHEK2P2, SSXP10, CNKSR2, ZNF549, ZNF649, CEP170P1, APOBEC2, POU5F1P4,
RP11-211A18.2, RP11-360O19.5, CABP7, RP11-79L9.2, CAVIN4, VWC2, ZNF599, YBX1P1, THAP12P1, PCNPP5, PHB1P5, ZNF70, RP1-179P9.3, SPATA2P1, PIAS2, RPS2P48, HMGB1P11, MGAT4C, TERF1, BEST2, STK33, ESRRG, PIP5KL1, GRK7, RP11-2I17.1,
RP11-234A1.1, RP11-475E11.9, MTND3P22, AC104057.1, ATRNL1, TPI1P1, HNRNPA1P15, FSIP2, BRAFP1, AC005477.1, ZNF658, CEACAMP10, NRDE2, ETFBKMT, RP11-1016B18.1, ZZZ3, ZDBF2, RP1-99E18.2, CELF4, SLC36A2, RP11-65E22.2, RP11-404F10.6, SPATA31G1, SNRPD2P1, YWHAEP5,
SLC9A7P1, SPATA31A7, CTB-16J4.1, RP13-492C18.2, REPS1, ASIC4, NPM1P35, RP11-301G23.1, ZIM2, EIF4BP2, RP11-560B16.5, KSR2, ZNF676, YWHAZP2, BARHL1, CNPY1, RP11-697H10.1, VTI1BP4, GTF2IRD1P1, AC104131.1, VPS53, ZNF479, PCDHGB6, PSAPL1, TMEM215,
PKIB, UTS2B, HNRNPCP6, AC016734.2, PANX3, RP13-638C3.6, XPOTP1, NACA2, KCTD9P3, CEACAMP11, MSI1, MTCO1P21, ZMAT4, RPS3AP34, RP11-124L9.1, RPL18AP15, PSG6, ZBTB8B, RP1-136J15.5, GAPDHP72, YWHAZP4, SGO1P1, LDHAL6FP, CBLL2, DYNLL1P1,
RP11-552O4.2, RP3-481A17.1, AC092568.1, PTTG3P, ELOA3BP, RP11-311D14.1, IRX2, CTC-575C13.4, RP11-568G20.2, RP11-796G6.1, MTND1P35, UBE2V1P11, RP1-4G17.5, TUBAP2, ZNF859P, SOD2P1, SALL3, TCERG1L, RAC1P4, IBA57, HMGB1P46, UNCX, RP11-110J1.2, RP5-837M10.1, RP11-249L21.4,
KCND2, DNAJB3P, AKIRIN1P1, USH2A, CUL4AP1, NEUROD4, ATOH1, REXO1L6P, SOX1, CD164L2, RP11-272P10.3, C2orf69P3, PAICSP4, RP11-447H19.2, VN1R69P, YPEL5P3, PCSK2, KCNMB3P1, MTND5P8, RP11-354K4.1, PCDHB18P, DUX4L32, OSBPL9P2, FAM166AP2, RP11-321E2.7,
AC004022.8, RP11-321E2.9, SAGE2P, CICP9, GRXCR1, RP11-551G24.3, GAPDHP24, ADCYAP1, RP11-321E2.8, POU4F2, AVIL, KCNQ2, LUZP4, EZH2P1, AC136352.2, CRIPTOP2, RP11-713C19.2, AL356806.3, ADAM24P, AL357140.1, FAM90A17, OR4C13, AK4P6, HNRNPH1P3, SPATA46,
SINHCAFP2, AP000361.2, RP4-614C10.1, RP4-792G4.3, POU1F1, AC009948.7, MTCO3P43, C18orf63, SHC1P1, OR4D9, SEZ6L, L1TD1, LRTOMT, RPS3AP39, RP11-25J3.2, NUFIP1P1, RP11-656G20.1, RP1-203P18.1, BCRP7, RP11-44F14.1, RP11-488L18.1, CTC-441N14.4, RP11-389C8.1, E2F3P2, KCNJ18,
CCER2, UNC80, SKA2P1, RP6-159A1.2, USH1G, LMOD2, SPMAP2, OR7C1, CELF3, ISL1, SLC31A1P1, SCML2, TAC3, ZNF257, SLITRK1, SHISAL2B, PRDX1P1, CLK2P1, PSG9, ZNF536, RP11-64D22.1, POU3F2, CHRNA6, ATP1B1P1, KLHL10
